Gene set: impaired t cell function
Species: Homo sapiens
Database: Harmonizome dataset HPO Gene-Disease Associations
Link: http://compbio.charite.de/hpoweb/showterm?id=HP:0005435
Set type: phenotype
Association: gene-phenotype associations by mapping disease genes to disease phenotypes
Measurement: association by data aggregation

Genes (7):
- COG6 (component of oligomeric golgi complex 6)
- ICOS (inducible T cell costimulator)
- PNP (purine nucleoside phosphorylase)
- SLC39A4 (solute carrier family 39 member 4)
- TBX1 (T-box transcription factor 1)
- TNFRSF13B (TNF receptor superfamily member 13B)
- UMPS (uridine monophosphate synthetase)
